familial hyperlipidemia
Homo sapiens, DISEASES (Jensen lab), knowledge channel; confidence from 1 to 5

A lipid metabolism disease that is characterized by elevated levels of lipids in the blood.

Identifier: DOID:1168
Synonyms: familial hyperlipoproteinemia; hyperlipemia; hyperlipemias; hyperlipidaemia; hyperlipidemia; lipemia
Parent terms: is a lipid metabolism disorder; is a Dyslipidemias
Child terms with annotated genes: familial chylomicronemia syndrome (1); Hypercholesterolemia (6); Hyperlipoproteinemias (5)

Genes annotated directly (7):
- APOE (apolipoprotein E): confidence 4, UniProtKB-KW
- APOB (apolipoprotein B): confidence 5, MedlinePlus
- PCSK9 (proprotein convertase subtilisin/kexin type 9): confidence 5, MedlinePlus
- LDLRAP1 (low density lipoprotein receptor adaptor protein 1): confidence 5, MedlinePlus | confidence 4, UniProtKB-KW
- APOC2 (apolipoprotein C2): confidence 4, UniProtKB-KW
- LPL (lipoprotein lipase): confidence 5, MedlinePlus | confidence 4, UniProtKB-KW
- LDLR (low density lipoprotein receptor): confidence 5, MedlinePlus

Further genes annotated to more specific terms (2):
- ABCG8 (ATP binding cassette subfamily G member 8)
- ABCG5 (ATP binding cassette subfamily G member 5)
